Transcription factor: PLAG1 (PLAG1 zinc finger) (part 1 of 5)
Species: Homo sapiens
Database: UniBind robust binding sites
Method: ChIP-seq peaks with a well-placed motif match, within 1000 bases of a transcription start site; from most of the collection's experiments

Genes with a site, most supported first (12632):
FAM41C, ENSG00000272438, SAMD11, KLHL17, PLEKHN1, PERM1, ISG15, HES4, AL645608.1, AGRN, AL645608.5, LOC100288175, RNF223, C1orf159, LINC01342, MIR429, AL390719.2, TTLL10, TTLL10-AS1, SDF4, B3GALT6, C1QTNF12, AL162741.1, UBE2J2, ENSG00000230415,
SCNN1D, MIR6726, INTS11, CPTP, TAS1R3, DVL1, MXRA8, AURKAIP1, MRPL20, ENSG00000225905, ANKRD65, TMEM278, ATAD3B, ATAD3A, TMEM240, FNDC10, ENSG00000286989, MMP23B, NADK, GNB1, GNB1-DT, CALML6, TMEM52, CFAP74, GABRD,
PRKCZ, PRKCZ-DT, FAAP20, AL590822.1, SKI, LOC124903824, MORN1, RER1, PLCH2, AL139246.1, AL139246.4, PANK4, HES5, AL139246.5, TNFRSF14, ENSG00000225931, ENSG00000289610, ACTRT2, ENSG00000287828, AL354743.1, ARHGEF16, MEGF6, TPRG1L, AL513320.1, WRAP73,
TP73, ENSG00000227589, TP73-AS2, GFOD3P, LRRC47, CEP104, DFFB, C1orf174, LINC01134, KCNAB2, NPHP4, RPL22, RNF207, ENSG00000226944, ICMT, ICMT-DT, GPR153, HES2, ESPN, MIR4252, TNFRSF25, PLEKHG5, NOL9, TAS1R1, ZBTB48,
PHF13, KLHL21, THAP3, DNAJC11, ENSG00000228750, CAMTA1, ENSG00000237436, VAMP3, PER3, ERRFI1, ENSG00000238290, SLC45A1, RERE, ENO1, ENO1-AS1, GPR157, LNCTAM34A, H6PD, SPSB1, LINC02606, SLC25A33, TMEM201, PIK3CD, PIK3CD-AS2, CLSTN1,
CTNNBIP1-AS1, AL357140.4, CTNNBIP1, LZIC, NMNAT1, AL357140.2, RBP7, UBE4B, KIF1B, PGD, CENPS, CENPS-CORT, AL139424.1, PEX14, RN7SL614P, AL139423.2, ENSG00000272078, CASZ1, TARDBP, SRM, EXOSC10, ENSG00000230337, MTOR, UBIAD1, AL031291.1,
DISP3, FBXO2, FBXO44, FBXO6, MAD2L2, DRAXIN, AGTRAP, C1orf167, CLCN6, MTHFR, NPPB, KIAA2013, PLOD1, MFN2, AL096840.2, MIIP, MIR6729, TNFRSF8, RPL23AP89, TNFRSF1B, MIR7846, VPS13D, LINC02766, DHRS3, ENSG00000288927,
AC254633.1, PRDM2, KAZN, TMEM51, TMEM51-AS1, AL031283.3, EFHD2, LOC124903852, CASP9, AGMAT, DDI2, PLEKHM2, SLC25A34, ENSG00000237938, TMEM82, ENSG00000224459, FBLIM1, SPEN, SPEN-AS1, AL355994.3, HSPB7, CLCNKB, FAM131C, EPHA2, ENSG00000227959,
ARHGEF19, ENSG00000291077, CPLANE2, FBXO42, SZRD1, NECAP2, CROCCP3, ENSG00000186301, CROCCP2, ENSG00000268869, RNU1-2, CROCC, MFAP2, AL049569.1, ATP13A2, ENSG00000288636, PADI2, PADI3, RCC2, ARHGEF10L, ACTL8, KLHDC7A, ALDH4A1, IFFO2, UBR4,
EMC1-AS1, MRTO4, EMC1, AKR7A3, SLC66A1, AKR7A2, CAPZB, MICOS10, ENSG00000158747, MICOS10-DT, ENSG00000270136, HTR6, TMCO4, RNF186, RNF186-AS1, UBXN10, PLA2G2C, LOC124903871, CAMK2N1, ENSG00000289402, MUL1, DDOST, KIF17, SH2D5, AL663074.1,
HP1BP3, ENSG00000236936, ECE1, NBPF3, ALPL, ENSG00000289715, RAP1GAP, USP48, HSPG2, ENSG00000283234, LINC00339, LINC01635, ENSG00000289694, CDC42, ENSG00000285752, WNT4, ENSG00000285873, ZBTB40, EPHB2, AL512444.1, KDM1A, TEX46, LUZP1, ENSG00000289014, HTR1D,
HNRNPR, ZNF436, ZNF436-AS1, TCEA3, ASAP3, ID3, ELOA, PITHD1, ELOA-AS1, LYPLA2, ENSG00000289835, GALE, HMGCL, FUCA1, SRSF10, IFNLR1, ENSG00000232298, RCAN3, NCMAP, ENSG00000264443, CLIC4, RUNX3, MIR4425, RSRP1, AL031432.3,
TMEM50A, MACO1, LDLRAP1, AL606491.1, MAN1C1, SELENON, MTFR1L, AL020996.1, AUNIP, AL033528.2, STMN1, MIR3917, EXTL1, SLC30A2, TRIM63, PDIK1L, ZNF593, C1orf232, CNKSR1, CATSPER4, CEP85, SH3BGRL3, UBXN11, HMGN2, RPS6KA1,
MIR1976, ENSG00000289452, ARID1A, AL512408.1, ENSG00000290006, PIGV, ZDHHC18, GPN2, NR0B2, NUDC, KDF1, TRNP1, SLC9A1, NPM1P39, WDTC1, ENSG00000224311, TMEM222, SYTL1, MAP3K6, CD164L2, GPR3, WASF2, LOC105376892, FGR, STX12,
AL020997.2, PPP1R8, ENSG00000286433, SMPDL3B, XKR8, AL512288.1, PTAFR, DNAJC8, ATP5IF1, ENSG00000290123, SESN2, PHACTR4, RCC1, ENSG00000279443, SNHG12, SNORA16A, RAB42, GMEB1, YTHDF2, ENSG00000289291, OPRD1, EPB41, TMEM200B, PTPRU, ENSG00000225011,
MATN1-AS1, MATN1, LOC400748, SDC3, PUM1, SNRNP40, ZCCHC17, FABP3, SERINC2, Y_RNA, ENSG00000284543, ENSG00000229167, HCRTR1, PEF1, ENSG00000235790, AC114488.3, COL16A1, SPOCD1, AL354919.1, TMEM39B, AL445248.1, KPNA6, TXLNA, CCDC28B, IQCC,
ENSG00000224066, EIF3I, TMEM234, MTMR9LP, LCK, HDAC1, AL109945.1, TSSK3, FAM229A, BSDC1, ENSG00000254553, ZBTB8B, RBBP4, TSLIG1, SYNC, NHSL3, HPCA, TMEM54, AL031602.2, RNF19B, ENSG00000278966, AZIN2, ZNF362, PHC2, ENSG00000233246,
ZSCAN20, SMIM12, DLGAP3, ZMYM6, ZMYM1, ENSG00000271741, SFPQ, ZMYM4, NCDN, KIAA0319L, C1orf216, CLSPN, AGO4, AGO1, AGO3, AL139286.2, TEKT2, LOC100128093, ADPRS, COL8A2, TRAPPC3, MAP7D1, THRAP3, MNMIP1, STK40,
CSF3R, AL596257.1, ZC3H12A, LITATS1, MIR6732, MEAF6, RSPO1, CDCA8, EPHA10, MANEAL, YRDC, C1orf122, MTF1, ENSG00000230955, INPP5B, FHL3, POU3F1, MIR3659HG, LINC01343, AL354702.2, RRAGC, RRAGC-DT, MYCBP, AKIRIN1, NDUFS5,
BMP8A, PABPC4, HEYL, NT5C1A, HPCAL4, BMP8B, LOC101929536, LOC130932201, MYCL, CAP1, ZMPSTE24, ENSG00000259943, SMAP2, ZFP69B, ZFP69B-DT, ZFP69, EXO5, ENSG00000238287, RIMS3, NFYC, ENSG00000272145, KCNQ4, CITED4, AC119677.1, CTPS1,
SLFNL1, SCMH1, AC093151.8, ENSG00000204060, HIVEP3, ENSG00000287587, PPIH, YBX1, P3H1, C1orf50, ENSG00000283580, ERMAP, SVBP, ENSG00000288955, SLC2A1, SLC2A1-DT, AC099795.1, MPL, ELOVL1, ENSG00000288772, MED8, SZT2, PTPRF, ST3GAL3, ENSG00000236200,
ARTN, ATP6V0B, ENSG00000285649, B4GALT2, CCDC24, SLC6A9, LOC107984948, DMAP1, ERI3, TMEM53, ARMH1, KIF2C, RPS8, AL592166.1, SNORD55, PLK3, DYNLT4, BTBD19, ENSG00000290041, RNU5E-6P, PTCH2, ENSG00000226499, EIF2B3, UROD, LINC01144,
TOE1, MUTYH, MMACHC, CCDC163, PRDX1, AKR1A1, NASP, ENSG00000289407, TMEM69, MAST2, PIK3R3, POMGNT1, LURAP1, RAD54L, LRRC41, ENSG00000291138, LINC01398, TMEM275, MKNK1, MOB3C, EFCAB14, ENSG00000290081, AL135960.1, TAL1, CMPK1,
FOXE3, FOXD2, LINC01738, SPATA6, BEND5, CDKN2C, ENSG00000290102, RNF11, TTC39A, EPS15-AS1, OSBPL9, NRDC, KTI12, AL445685.1, ENSG00000285839, ZFYVE9, RN7SL788P, CC2D1B, AL513218.2, ORC1, PRPF38A, TUT4, ZYG11A, ECHDC2, ENSG00000230953,
PODN, SLC1A7, CPT2, DMRTB1, GLIS1, LDLRAD1, TCEANC2, TMEM59, MIR4781, SSBP3, TTC4, TTC22, CIMAP2, DHCR24, ENSG00000233203, AC096536.2, USP24, OMA1, AL035411.3, MYSM1, LINC02777, ENSG00000223920, TM2D1, L1TD1, USP1,
LINC00466, FOXD3, FOXD3-AS1, ALG6, RAVER2, JAK1, ENSG00000288804, AK4, DNAJC6, ENSG00000290094, LEPR, LEPROT, DNAI4, MIER1, ENSG00000289394, SLC35D1, GADD45A, GNG12, DEPDC1, DEPDC1-AS1, SRSF11, AL353771.1, CRYZ, TYW3, ACADM,
ENSG00000230863, ST6GALNAC3, ZZZ3, USP33, TTLL7, PRKACB, ENSG00000271576, SAMD13, RPF1, SPATA1, GNG5, ENSG00000289881, SSX2IP, MCOLN2, MCOLN3, SYDE2, C1orf52, CCN1, ZNHIT6, LMO4, ENSG00000286758, PKN2, PKN2-AS1, KYAT3, RBMXL1,
LRRC8B, LRRC8C, LRRC8C-DT, ENSG00000271949, LRRC8D, ENSG00000272931, ZNF326, LINC02609, LINC02788, ENSG00000225446, HFM1, TGFBR3, GFI1, EVI5, RPL5, DIPK1A, ENSG00000289544, DR1, ENSG00000223745, FNBP1L, BCAR3, MIR760, AL049796.1, DNTTIP2, GCLM,
SLC44A3, SLC44A3-AS1, CNN3, ENSG00000235501, TLCD4, TLCD4-RWDD3, RWDD3, RWDD3-DT, PTBP2, SNX7, AGL, SLC35A3, AC118553.1, ENSG00000283761, SLC71A1, ENSG00000288826, CDC14A, DPH5, DPH5-DT, S1PR1, ENSG00000225938, VAV3, VAV3-AS1, SLC25A24, AL359258.2,
ENSG00000280186, EEIG2, HENMT1, AL160171.1, PRPF38B, ENSG00000290126, STXBP3, GPSM2, CLCC1, WDR47, AL356488.2, SCARNA2, CFAP276, CELSR2, MYBPHL, SORT1, SYPL2, ATXN7L2, CYB561D1, AMIGO1, AL355310.3, AMPD2, GNAT2, ENSG00000228703, GSTM3,
EPS8L3, AL450468.1, CSF1, AHCYL1, STRIP1, LOC105378895, ALX3, SLC6A17, KCNC4, KCNC4-DT, RBM15, RBM15-AS1, ENSG00000283999, CYMP-AS1, KCNA2, CEPT1, DRAM2, DENND2D, CIMAP3, RAP1A, INKA2, INKA2-AS1, DDX20, LOC101928718, CTTNBP2NL,
WNT2B, ST7L, CAPZA1, MOV10, RHOC, PPM1J, ENSG00000261595, SLC16A1, ENSG00000226419, MAGI3, PHTF1, DCLRE1B, AP4B1, HIPK1, HIPK1-AS1, TRIM33, DENND2C, NRAS, CSDE1, SIKE1, SLC22A15, ATP1A1-AS1, IGSF3, PTGFRN, AL157904.1,
TTF2, TRIM45, MAN1A2, TENT5C, TENT5C-DT, SPAG17, LOC105378930, WARS2, WARS2-AS1, PHGDH, ZNF697, SEC22B, AC244453.2, EMBP1, AL592494.2, POLR3C, RNF115, NUDT17, PIAS3, PEX11B, GNRHR2, LIX1L, NBPF12, CHD1L, GPHRB,
RNVU1-21, MIR5087, OTUD7B, VPS45, ENSG00000285184, PLEKHO1, ANP32E, APH1A, C1orf54, CIART, ENSG00000289041, ECM1, ADAMTSL4, ADAMTSL4-AS2, ENSG00000203804, ENSG00000289457, RN7SL600P, MCL1, LOC107985203, ENSA, LOC112268239, ARNT, SETDB1, CERS2, PRUNE1,
MINDY1, C1orf56, CDC42SE1, MLLT11, SEMA6C, ENSG00000289288, TMOD4, VPS72, PIP5K1A, PSMD4, PSMB4, POGZ, CGN, SNX27, CELF3, RIIAD1, MRPL9, OAZ3, RORC, THEM4, PGLYRP4, S100A6, S100A5, S100A4, S100A2,
S100A16, S100A1, S100A13, CHTOP, ENSG00000271853, AL162258.2, SNAPIN, ILF2, NPR1, INTS3, SLC27A3, MIR6737, SLC39A1, JTB, JTB-DT, RAB13, ENSG00000285641, RPS27, UBAP2L, LTAP1, AQP10, ATP8B2, TDRD10, SHE, UBE2Q1,
CHRNB2, LOC107985206, KCNN3, PMVK, AL451085.1, PYGO2, ENSG00000271380, SHC1, CKS1B, FLAD1, ENSG00000289103, EFNA4, EFNA4-EFNA3, EFNA3, EFNA1, SLC50A1, ENSG00000273088, MUC1, THBS3, MTX1, GBA1, ENTREP3, SCAMP3, CLK2, RUSC1,
RUSC1-AS1, ASH1L, MSTO1, ASH1L-AS1, ENSG00000203761, SYT11, RIT1, ARHGEF2, ARHGEF2-AS2, SSR2, LOC105371729, LAMTOR2, UBQLN4, LMNA, MEX3A, LOC124900449, TMEM79, SMG5, GLMP, MIR9-1, MIR9-1HG, MEF2D, NAXE, GPATCH4, BCAN-AS2,
NES, CRABP2, METTL25B, ISG20L2, MRPL24, HDGF, PRCC, INSRR, NTRK1, LRRC71, ARHGEF11, FCRL2, DUSP23, SNHG28, LOC124904434, TAGLN2, IGSF9, IGSF8, PEA15, COPA, NCSTN, VANGL2, F11R, USF1, ENSG00000289121,
ENSG00000228917, USP21, AL590714.1, PPOX, ENSG00000290115, B4GALT3, NDUFS2, SDHC, ENSG00000289141, AL831711.1, DUSP12, ATF6, ATF6-DT, NOS1AP, UHMK1, UAP1, ENSG00000259788, AL356441.1, MGST3, ALDH9A1, ENSG00000215838, UCK2, TMCO1, FAM78B, ENSG00000234142,
POGK, MAEL, ILDR2, CD247, AL359962.3, CREG1, RCSD1, AL031733.2, MPZL1, GPR161, TIPRL, SFT2D2, ATP1B1, SCYL3, GORAB, GORAB-AS1, Z97200.1, ENSG00000236741, PIGC, SUCO, PRDX6, PRDX6-AS1, RC3H1, RC3H1-DT, RABGAP1L,
RABGAP1L-DT, CACYBP, LOC105371622, COP1, ENSG00000236021, C1orf220, RALGPS2, FAM20B, ABL2, SOAT1, AXDND1, TDRD5, TOR1AIP2, TOR1AIP1, AL353708.3, CEP350, AL353708.1, QSOX1, LHX4, ENSG00000230124, XPR1, KIAA1614, STX6, IER5, ENSG00000289589,
AL358393.1, AL355482.2, GLUL, RGS16, NPL, LAMC1, NCF2, RGL1, ARPC5, COLGALT2, TSEN15, ENSG00000285847, ENSG00000286378, NIBAN1, RNF2, SWT1, TRMT1L, TPR, ODR4, RGS2, RO60, UCHL5, CDC73, ZBTB41, ENSG00000290127,
DENND1B, NEK7, KIF14, DDX59, DDX59-AS1, CAMSAP2, GPR25, INAVA, KIF21B, AL358473.1, TMEM9, LAD1, AC119427.1, NAV1, IPO9, IPO9-AS1, RNPEP, ELF3, ENSG00000234678, GPR37L1, ARL8A, PTPN7, PPP1R12B, KDM5B, ACTG1P25,
ENSG00000291234, RABIF, KLHL12, ADIPOR1, CYB5R1, TMEM183A, PPFIA4, ADORA1, ENSG00000234775, MYBPH, LINC01353, ENSG00000288925, BTG2, BTG2-DT, ZC3H11A, ZBED6, SNRPE, SOX13, AL592146.2, AL592146.1, ETNK2, GOLT1A, PLEKHA6, MDM4, RNA5SP75,
CNTN2, RBBP5, DSTYK, TMCC2, NUAK2, KLHDC8A, LEMD1, MIR135B, BLACAT1, CDK18, SLC60A1, ELK4, SLC45A3, NUCKS1, SLC41A1, ENSG00000286619, RAB7B, RASSF5, EIF2D, DYRK3, DYRK3-AS1, MAPKAPK2, YOD1, PFKFB2, CD55,
CR2, CR1, CR1L, CD46P1, CD46, ENSG00000203709, PLXNA2, G0S2, TRAF3IP3, SYT14, RCOR3, SNX25P1, SLC30A1, NEK2, NEK2-DT, LPGAT1, LPGAT1-AS1, PPP2R5A, LINC02608, PACC1, NENF, LOC105372906, AC092803.1, AC092803.4, ENSG00000237980,
BATF3, NSL1, TATDN3, FLVCR1, FLVCR1-DT, ANGEL2, PROX1-AS1, SMYD2, PTPN14, CENPF, ENSG00000250536, KCTD3, RRP15, LYPLAL1, LYPLAL1-DT, SLC30A10, IARS2, RAB3GAP2, MARK1, C1orf115, HLX, HLX-AS1, ENSG00000289142, DUSP10, MIA3,
TLR5, CCDC185, CAPN2, TP53BP2, ENSG00000288999, FBXO28, DEGS1, NVL, CNIH4, WDR26, DNAH14, LBR, ENAH, ENSG00000289602, SRP9, AL591895.1, TMEM63A, PYCR2, ENSG00000255835, H3-3A, ENSG00000272562, LINC01703, ACBD3, MIXL1, LIN9,
ENSG00000289348, PARP1, STUM, LOC124904530, PSEN2, ENSG00000288674, COQ8A, CDC42BPA, JMJD4, SNAP47, LOC105373289, PRSS38, MIR5008, ARF1, MIR3620, C1orf35, MRPL55, GUK1, GJC2, IBA57, OBSCN, OBSCN-AS1, LOC124904535, LOC101927401, TRIM11,
AL139288.1, TRIM17, H2AC25, H2BC26, H2BC27P, RNA5SP19, RNA5SP18, RAB4A, RAB4A-AS1, CCSAP, ENSG00000288862, ACTA1, NUP133, ENSG00000223635, ABCB10, GALNT2, ENSG00000224407, PGBD5, LOC124904544, COG2, CAPN9, C1orf198, ENSG00000223393, TTC13, ARV1,
FAM89A, TRIM67, GNPAT, FSAF1, SPRTN, EXOC8, EGLN1, TSNAX, TSNAX-DT, TSNAX-DISC1, ENSG00000287856, SIPA1L2, MAP10, NTPCR, PCNX2, ENSG00000251508, MAP3K21, TARBP1, ENSG00000289057, IRF2BP2, LINC01348, TOMM20, SNORA14B, ARID4B, GGPS1,
TBCE, LOC124904559, RPS21P1, B3GALNT2, GNG4, LYST, GPR137B, ERO1B, EDARADD, HEATR1, ACTN2, MTR, RGS7, LOC124904601, AL359764.2, FH, OPN3, CHML, AL133390.1, EXO1, ENSG00000288723, LOC100420879, SDCCAG8, CEP170, AKT3,
ZBTB18, ENSG00000289055, ADSS2, DESI2, AL451007.2, C1orf202, COX20, BX323046.2, HNRNPU, BX323046.1, DRC8, ENSG00000272195, SMYD3, ENSG00000230813, SCCPDH, AHCTF1, ZNF695, ENSG00000228982, LINC02897, FGFR3P6, ZNF124, ENSG00000227671, ENSG00000290683, ZNF496, ZNF496-DT,
ENSG00000289728, GCSAML, TRIM58, ENSG00000226191, ENSG00000289367, SH3BP5L, MIR3124, ZNF672, ZNF692, ZNF692-DT, PGBD2, TUBB8, ZMYND11, LARP4B, LARP4B-DT, GTPBP4, AL359878.1, WDR37, IDI1, ADARB2, ADARB2-AS1, LOC124902532, PFKP, PITRM1, ENSG00000289882,
AKR1E2, NET1, CALML3, ENSG00000205488, AL732437.1, ASB13, TASOR2, GDI2, AL596094.1, FBH1, ANKRD16, IL15RA, PFKFB3, PRKCQ, PRKCQ-AS1, SFMBT2, KIN, ATP5F1C, TAF3, GATA3, GATA3-AS1, CELF2, USP6NL, USP6NL-AS1, ECHDC3,
PROSER2, PROSER2-AS1, ENSG00000289920, DHTKD1, SEC61A2, MCM10, PHYH, SEPHS1, ENSG00000289585, BEND7, ENSG00000227175, PRPF18, FAM107B, CDNF, HSPA14, MSANTD7, SUV39H2, ENSG00000272853, MEIG1, ACBD7, RPP38, RPP38-DT, MINDY3, AL353576.1, RSU1,
LOC105376435, TRDMT1, VIM, ST8SIA6, HACD1, ARL5B, LOC105376440, MIR1915, SKIDA1, AL358780.1, MLLT10, DNAJC1, ENSG00000279631, COMMD3, COMMD3-BMI1, BMI1, AL158211.3, PIP4K2A, ARMC3, MSRB2, ENSG00000286924, OTUD1, AL512603.2, ARHGAP21, PRTFDC1,
AL512598.1, ENSG00000285859, ENKUR, THNSL1, MYO3A, LOC101929073, ANKRD26, MASTL, YME1L1, ACBD5, RAB18, RN7SKP132, WAC, RNU6-1067P, BAMBI, SVIL, MTPAP, ENSG00000241621, MAP3K8, ENSG00000289874, ZNF438, AL359546.1, LOC124906892, KIF5B, EPC1,
EPC1-AS1, ENSG00000233825, CCDC7, ENSG00000286409, ITGB1, ITGB1-DT, PARD3, ENSG00000226386, CREM, AL392046.1, CCNY, ENSG00000271335, FZD8, MIR4683, ENSG00000287528, ZNF248, ENSG00000236514, ZNF25, ZNF25-DT, ZNF33A, ZNF37A, ENSG00000283930, LOC441666, ZNF37BP, ZNF33B,
LOC105378268, LINC02623, LINC01264, CSGALNACT2, CSGALNACT2-DT, RNU6ATAC11P, FXYD4, HNRNPF, SNORD3J, ENSG00000230555, ZNF487, ZNF239, ZNF485, CAP1P2, ZNF32, ENSG00000271173, CXCL12, RASSF4, TMEM72-AS1, AL353801.3, DEPP1, ZNF22-AS1, ZNF22, ENSG00000236442, ALOX5,
ZFAND4, ENSG00000228702, NCOA4, GDF10, RBP3, ZNF488, ENSG00000264404, MAPK8, ARHGAP22, AC068898.1, WDFY4, VSTM4, DRGX, ERCC6, SLC18A3, C10orf53, SGMS1, ENSG00000226200, ENSG00000231345, ZWINT, LOC124902546, IPMK, UBE2D1, SLC16A9, CCDC6,
ANK3, CDK1, RHOBTB1, LOC107984236, LINC00845, RTKN2, ADO, AC067751.1, EGR2, AC022387.2, LOC124902439, SIRT1, HERC4, ATOH7, HNRNPH3, RUFY2, DNA2, SLC25A16, DDX50, DDX21, SUPV3L1, HK1, TACR2, FAM241B, MACROH2A2,
AIFM2, TYSND1, SAR1A, PPA1, LRRC20, EIF4EBP2, NODAL, PALD1, ADAMTS14, SGPL1, ENSG00000289738, PCBD1, LINC02622, UNC5B, CDH23, C10orf105, VSIR, PSAP, ENSG00000230526, ENSG00000289592, CHST3, AC022392.1, SPOCK2, DNAJB12, P4HA1,
ECD, FAM149B1, DNAJC9, DNAJC9-AS1, MRPS16, ENSG00000227540, ANXA7, PPP3CB, PPP3CB-AS1, SEC24C, LOC124902453, POFUT4, ENSG00000279689, CHCHD1, ENSG00000288823, ZSWIM8, ZSWIM8-AS1, NDST2, ENSG00000272916, CAMK2G, PLAU, ADK, AP3M1, KAT6B, DUSP13B,
SAMD8, VDAC2, COMTD1, ZNF503-AS1, ENSG00000233313, ZNF503, ZNF503-AS2, ENSG00000272692, AC010997.5, LRMDA, AC010997.2, DLG5, ENSG00000233871, RPS24, LINC00856, LOC124902568, ZMIZ1-AS1, ZMIZ1, PPIF, AL133481.1, ENSG00000235924, TMEM254, ENSG00000230091, ANXA11, PRXL2A,
TSPAN14, ENSG00000226659, NRG3, AL096706.1, GHITM, AL603756.1, CDHR1, CCSER2, WAPL, WAPL-DT, SHLD2, GLUD1, PTEN, KLLN, MLDHR, RNLS, ENSG00000289952, PANK1, PANK1-AS1, PCGF5, HECTD2, TNKS2, TNKS2-DT, CPEB3, MARCHF5,
IDE, KIF11, HHEX, EXOC6, AL358613.2, CYP26A1, CEP55, FRA10AC1, PLCE1, NOC3L, PAWRP1, PDLIM1, ALDH18A1, CCNJ, TM9SF3, LCOR, FRAT1, FRAT2, ENSG00000225850, MMS19, UBTD1, HOGA1, ENSG00000249967, AVPI1, MARVELD1,
GOLGA7B, GOLGA7B-DT, R3HCC1L, HPS1, HPS1-AS1, ENSG00000289758, SLC25A28, ENSG00000260475, COX15, CUTC, ENSG00000285932, DNMBP, SCD, OLMALINC, ENSG00000289301, KAZALD1, KAZALD1-DT, LBX1, ARMH3, HPS6, LDB1, PPRC1, PITX3, NFKB2, FBXL15,
CUEDC2, MIR146B, C10orf95, C10orf95-AS1, SLC68A1, SUFU, TRIM8, ENSG00000272933, ARL3, SFXN2, CNNM2, LOC107984265, NT5C2, PCGF6, TAF5, SLK, ENSG00000289744, LOC102724351, ITPRIP, MXI1, AL360182.2, SMNDC1, LOC105378482, DUSP5, SMC3,
PDCD4, ENSG00000203497, SHOC2, BBIP1, ZDHHC6, VTI1A, TCF7L2, ENSG00000233547, NHLRC2, DCLRE1A, CCDC186, MIR2110, FHIP2A, HSPA12A, PDZD8, RAB11FIP2, CASC2, CACUL1, NANOS1, LINC03036, EIF3A, ENSG00000289126, DENND10, SFXN4, PRDX3,
GRK5, RGS10, TIAL1, BAG3, INPP5F, MCMBP, WDR11, WDR11-DT, FAM24B, C10orf88B, C10orf88, IKZF5, HMX3, BUB3, OAT, FAM53B, EEF1AKMT2, ENSG00000258539, ABRAXAS2, AL731577.2, ENSG00000289280, CTBP2, AL157888.1, BCCIP, UROS,
FANK1, PPP2R2D, BNIP3, DPYSL4, LRRC27, STK32C, PWWP2B, ENSG00000226900, INPP5A, CFAP46, KNDC1, MIR202HG, MIR202, ADAM8, TUBGCP2, ZNF511, ZNF511-PRAP1, AL360181.1, FUOM, ECHS1, PAOX, ENSG00000254536, MTG1, CYP2E1, AL161645.1,
SYCE1, AL731769.2, SIRT3, PSMD13, NLRP6, PGGHG, ENSG00000255533, IFITM1, IFITM3, AC136475.5, B4GALNT4, PKP3, SIGIRR, ANO9, RNH1, LOC124906938, HRAS, LRRC56, LMNTD2-AS1, RASSF7, LMNTD2, MIR210, MIR210HG, PHRF1, IRF7,
CDHR5, DEAF1, TMEM80, AP006621.4, CEND1, SLC25A22, PANO1, PIDD1, RPLP2, PNPLA2, AP006621.1, CRACR2B, CD151, POLR2L, TSPAN4, AP006623.1, CHID1, AP2A2, MUC6, LINC02688, ENSG00000198788, MUC5B, TOLLIP, TOLLIP-DT, ENSG00000285985,
BRSK2, DUSP8, KRTAP5-AS1, IFITM10, PRADX, AC068580.5, ENSG00000230834, LSP1, MIR4298, MIR7847, TNNT3, MIR483, IGF2-AS, IGF2, TSPAN32, CD81, CD81-AS1, TSSC4, KCNQ1, TRPM5, ENSG00000276105, ENSG00000276494, KCNQ1DN, CDKN1C, SLC67A1,
PHLDA2, NAP1L4, CARS1-AS1, ENSG00000236710, OSBPL5, MRGPRG, MRGPRG-AS1, AC109309.1, MRGPRE, ZNF195, FAM86GP, TRPC2, ART5, NUP98, PGAP2, RHOG, STIM1, STIM1-AS1, MIR4687, RRM1, TRIM21, ENSG00000291144, HBG2, ENSG00000284931, CAVIN3,
LOC124902623, APBB1, TRIM3, ARFIP2, TIMM10B, ENSG00000283977, RRP8, ILK, AC091564.2, TAF10, ENSG00000255390, MRPL17, RBMXL2, PPFIBP2, SYT9-AS1, EIF3F, STK33, TRIM66, RPL27A, SNORA3A, DENND2B, AKIP1, TMEM9B, ENSG00000254860, NRIP3,
NRIP3-DT, DENND5A, ZNF143, ZNF143-AS1, ENSG00000289518, SWAP70, LINC02709, SBF2-AS1, SBF2, ADM, AMPD3, RNF141, IRAG1-AS1, CTR9, LOC124902629, ENSG00000289919, GALNT18, ENSG00000286959, USP47, MICAL2, TEAD1, FAR1, RRAS2, CYP2R1, C11orf58,
PLEKHA7, ENSG00000290957, PIK3C2A, NUCB2, NCR3LG1, AC124798.2, KCNJ11, LINC02729, KCNC1, SERGEF, HPS5, GTF2H1, LDHA, UEVLD, ZDHHC13, E2F8, NAV2, ENSG00000270607, HTATIP2, FANCF, SVIP, AC006299.1, CCDC34, LGR4, LGR4-AS1,
ARL14EP, ARL14EP-DT, PAX6, ENSG00000281880, RCN1, WT1, EIF3M, QSER1, DEPDC7, TCP11L1, HIPK3, KIAA1549L, C11orf91, CD59, FBXO3, LINC02722, LMO2, CAPRIN1, LOC101929918, ABTB2, CAT, PDHX, APIP, TRIM44, LDLRAD3,
COMMD9, API5, TTC17, AC087276.2, ENSG00000213697, HSD17B12, C11orf96, ACCS, EXT2, ALX4, CD82, TSPAN18, TP53I11, PRDM11, SLC35C1, CRY2, MAPK8IP1, FREY1, AC068385.1, PEX16, LARGE2, PHF21A, AC116021.1, CREB3L1, DGKZ,
MDK, CHRM4, AMBRA1, ATG13, HARBI1, ZNF408, ARHGAP1, CKAP5, LRP4-AS1, LRP4, ARFGAP2, PACSIN3, DDB2, MADD, SPI1, MIR4487, SLC39A13, SLC39A13-AS1, PSMC3, RAPSN, CELF1, PTPMT1, KBTBD4, NDUFS3, KF459542.1,
MTCH2, FNBP4, PTPRJ, CNOT12, AP000781.1, SSRP1, RTN4RL2, AP002893.1, SLC43A1, TIMM10, UBE2L6, SERPING1, CLP1, ZDHHC5, LPXN, FAM111A, FAM111A-DT, LOC100422399, DTX4, STX3, MRPL16, MS4A4A, LINC00301, PRPF19, ENSG00000257052,
TMEM132A, ENSG00000256196, VPS37C, VWCE, TKFC, DDB1, TMEM216, CPSF7, SDHAF2, ENSG00000256591, LOC105369329, LRRC10B, MIR4488, AP003559.1, SYT7, DAGLA, MYRF-AS1, FADS2, FADS1, FADS3, RAB3IL1, BEST1, FTH1, ENSG00000279491, LINC02733,
AP001363.2, MTA2, ROM1, EML3, GANAB, INTS5, SNORA57, CSKMT, ENSG00000255432, C11orf98, HNRNPUL2, HNRNPUL2-BSCL2, POLR2G, TMEM179B, AP001160.3, TMEM223, MIR6514, NXF1, STX5, STX5-DT, TEX54, SLC3A2, SLC22A10, ATL3, RTN3,
ZFTA, SPINDOC, MARK2, RCOR2, NAA40, OTUB1, MACROD1, FERMT3, TRPT1, NUDT22, DNAJC4, VEGFB, AP001453.1, FKBP2, LOC114841035, PPP1R14B, PPP1R14B-AS1, GPR137, KCNK4, KCNK4-CATSPERZ, CATSPERZ, ESRRA, MIR7155, CCDC88B, RPS6KA4,
MIR1237, AP005273.1, SLC22A11, SLC22A12, RASGRP2, SF1, ENSG00000269038, MAP4K2, MEN1, CDC42BPG, EHD1, RPS16P6, MIR194-2HG, MIR6749, PPP2R5B, BATF2, ARL2, ARL2-SNX15, MIR6879, NAALADL1, CDCA5, ZFPL1, VPS51, TM7SF2, AP003068.1,
ZNHIT2, AP003068.3, MRPL49, FAU, MIR6751, SYVN1, SPDYC, CAPN1, CAPN1-AS1, SLC22A20P, POLA2, ENSG00000285816, AP000944.6, CDC42EP2, DPF2, TIGD3, ENSG00000289231, SLC25A45, FRMD8, FAUP4, ENSG00000289259, ENSG00000289883, MALAT1, AP000769.2, SCYL1,
LTBP3, ZNRD2, ENSG00000260233, ENSG00000290026, EHBP1L1, ENSG00000289339, KCNK7, MAP3K11, PCNX3, MIR4690, SIPA1, RELA, RELA-DT, RNASEH2C, AP5B1, MUS81, CFL1, EFEMP2, FIBP, CCDC85B, FOSL1, DRAP1, C11orf68, TSGA10IP, SART1,
BANF1, EIF1AD, GAL3ST3, SF3B2, PACS1, AP006287.2, KLC2, LOC124902694, RAB1B, ENSG00000254762, CNIH2, ENSG00000245156, AP001107.2, YIF1A, TMEM151A, AP001107.3, CD248, RIN1, B4GAT1, SLC29A2, AP001107.5, MRPL11, PELI3, ZDHHC24, ACTN3,
ENSG00000250105, CTSF, CCS, CCDC87, RBM14, RBM14-RBM4, RBM4, RBM4B, SPTBN2, TOP6BL, RCE1, LRFN4, PC, SYT12, KDM2A, GRK2, ANKRD13D, SSH3, AP001885.2, POLD4, AP003419.2, CLCF1, ENSG00000256514, AP003419.3, RAD9A,
PPP1CA, TBC1D10C, ENSG00000255949, PTPRCAP, CORO1B, TMEM134, PITPNM1, CDK2AP2, ENSG00000289343, GSTP1, NDUFV1, NDUFV1-DT, ENSG00000231793, NUDT8, ACY3, FAM86C2P, UNC93B1, ALDH3B1, NDUFS8, GLTC1, TCIRG1, ENSG00000289908, AP002807.1, CHKA, ENSG00000255236,
KMT5B, C11orf24, LOC105369363, LRP5, PPP6R3, GAL, TESMIN, IGHMBP2, MRPL21, ENSG00000287725, SMIM38, ENSG00000260877, LINC02747, LTO1, FGF19, ANO1, AP003555.2, AP000879.2, FADD, PPFIA1, ENSG00000289074, MIR3664, DHCR7, DHCR7-DT, NADSYN1,
FAM86C1P, ENSG00000291186, NUMA1, LRRC51, LRTOMT, LAMTOR1, INPPL1, PHOX2A, CLPB, PDE2A, PDE2A-AS1, ENSG00000256007, ARAP1, STARD10, ATG16L2, ENSG00000285693, P2RY6, ARHGEF17, ARHGEF17-AS1, RELT, FAM168A, PLEKHB1, PAAF1, COA4, UCP2,
AP003717.4, PGM2L1, AP001085.1, MIR548AL, KCNE3, LIPT2, LIPT2-AS1, RNF169, SPCS2, XRRA1, ENSG00000255136, TPBGL, RPS3, SNORD15A, GDPD5, SERPINH1, ENSG00000255326, THAP12, GVQW3, LRRC32, TSKU, TSKU-AS1, ACER3, CAPN5, MYO7A,
AQP11, CLNS1A, RSF1, AAMDC, KCTD14, NDUFC2, NDUFC2-KCTD14, USP35, KCTD21, GAB2, FAM181B, RAB30, RAB30-DT, PCF11, ANKRD42, ANKRD42-DT, CREBZF, PICALM, FZD4, FZD4-DT, CTSC, LOC101929174, NAALAD2, SLC36A4, DEUP1,
CEP295, TAF1D, BKGD, ENSG00000284057, VSTM5, PANX1, MRE11, ANKRD49, FUT4, PIWIL4, PIWIL4-AS1, AMOTL1, ENDOD1, FGFR3P2, CEP57, MIR1260B, CCDC82, JRKL, YAP1, YAP1-DT, BIRC2, ENSG00000288833, TMEM123, DCUN1D5, MSANTD4,
GUCY1A2, SLC35F2, RAB39A, CUL5, AP003307.1, POGLUT3, DDX10, ENSG00000255210, ZC3H12C, RDX, FDX1, LAYN, SIK2, ALG9, DIXDC1, DLAT, PTS, LINC02762, TTC12, TTC12-DT, LOC390251, ENSG00000256167, REXO2, BUD13, BUD13-DT,
ZPR1, APOC3, SIK3, AP000936.1, PAFAH1B2, ENSG00000254678, SIDT2, PCSK7, RNF214, BACE1, CEP164, AP000892.1, IL10RA, ATP5MG, AP001267.1, ENSG00000285827, AP001267.2, KMT2A, TMEM25, TTC36-AS1, PHLDB1, DDX6, AP004609.3, BCL9L, MIR4492,
CENATAC, ENSG00000255121, HYOU1, VPS11, LOC124902769, HMBS, H2AX, DPAGT1, ENSG00000289124, C2CD2L, HINFP, ABCG4, NLRX1, CBL, MCAM, ENSG00000245385, C1QTNF5, USP2, USP2-AS1, NECTIN1, ENSG00000254854, LOC107984399, OAF, TLCD5, ARHGEF12,
TBCEL, SC5D, SORL1, SORL1-AS1, MIR100HG, ENSG00000254935, UBASH3B, JHY, HSPA8, AP000926.2, GRAMD1B, SCN3B, ZNF202, ENSG00000290080, FYRD1, SPA17, SIAE, ESAM, ESAM-AS1, MSANTD2, MSANTD2-AS1, ROBO3, SLC37A2, EI24, STT3A
